Organism: Homo sapiens
Source: Human Phenotype Ontology gene annotations

Genes with this phenotype in their diseases (1):
- RAB3GAP2 (RAB3 GTPase activating non-catalytic protein subunit 2): Martsolf syndrome 1 (OMIM:212720)

Phenotype: Slender ulna
Reduction in diameter of the ulna.
Identifier: HP:0003992
Parent terms: is a Slender long bone; is a Slender forearm bones; is a Abnormal morphology of ulna
